Organism: Homo sapiens
Source: Harmonizome dataset CTD Gene-Chemical Interactions
Set type: chemical
Association: gene-chemical associations by manual literature curation
Measurement: association by literature curation

Genes (2):
NR1I2, AR

Gene list: pencycuron
A member of the class of ureas carrying 4-chlorobenzyl and cyclopentyl substituents at position 1 and a phenyl substituent at position 3. A fungicide used to control diseases caused by Rhizoctonia solani and Pellicularia spp. It is not highly toxic to mammals but is moderately toxic to birds, most aquatic organisms, honeybees and earthworms. (Chemical Entities of Biological Interest Ontology, CHEBI_7957)
Link: http://ctdbase.org/detail.go?type=chem&acc=C036791
